HCC1143
Homo sapiens, Harmonizome dataset COSMIC Cell Line Gene CNV Profiles

disease: primary ductal carcinoma (Cell Line Ontology, CLO_0003630)

Set type: cell line
Association: gene-cell line associations by copy number variation of gene across cell lines
Measurement: copy number variation by microarray

High copy number (43):
NOTCH3, PGLYRP2, AKAP8L, AKAP8, SYDE1, OR1I1, ADGRE2, WIZ, MIR1470, CYP4F12, OR7C1, BRD4, RASAL3, CYP4F3, CYP4F8, HACL2, TEKTL1, ZNF333, CASP14, CYP4F22, EPHX3, OR7C2, OR7A10, SLC1A6, OR7A5,
OR7A17, TRHDE, TRHDE-AS1, TPH2, LLPH, TMBIM4, RPSAP52, HELB, IRAK3, DYRK2, HMGA2, GRIP1, CAND1, MYEOV, FGF19, CCND1, LTO1, LINC00226

Low copy number (5):
PBRM1, RUNX1, CCSER1, EEF1DP3, BTNL3
